# nucleotide metabolism (M181)

Organism: Homo sapiens
Source: Blood transcription modules (Li and others, 2014)

Genes (10):
ADSL, ATIC, CAD, CTPS1, GART, GMPS, PAICS, PFAS, RRM1, RRM2
